Gene list: TG(18:1(11Z)/20:3(5Z,8Z,11Z)/20:2n6)
Species: Homo sapiens
Database: Harmonizome dataset HMDB Metabolites of Enzymes
Link: http://www.hmdb.ca/metabolites/HMDB49332
Set type: metabolite
Association: protein-metabolite associations by manual literature curation
Measurement: association by literature curation

Genes (34):
PLB1, P4HB, SLC27A1, MOGAT3, DGAT2, CEL, APOC3, MOGAT1, CPT1B, LIPE, CD36, LIPF, CPT2, MOGAT2, LIPA, LPL, CES1, APOB, APOE, MGLL, PNLIPRP1, CPT1A, PNPLA3, LIPG, PNLIPRP2,
PNLIP, DGAT1, CETP, PNPLA4, LIPC, APOA4, APOA5, APOA1, MTTP
